Set: Human betaherpesvirus 7 ribonucleotide reductase subunit 1 (gene: U28)
Species: Homo sapiens
Database: Enrichr library Virus-Host PPI P-HIPSTer 2020
Set type: human proteins that interact, or are predicted to interact, with a virus or viral protein
Resource: http://phipster.org/

Genes (42):
H2AC20, YWHAB, MACROH2A2, IL12B, H2AC4, H2AC12, GRB2, H2AZ2, UBC, HSPA8, ABTB3, YWHAZ, H2AC1, FN1, H2AC7, H2AC18, H2AC6, MACROH2A1, H2AX, APP, NPM1, STAT1, ACTN4, STMN4, H2AC14,
HSPA5, YWHAH, YWHAG, H2AC11, BRCA1, YWHAQ, H2AC25, BAG3, YWHAE, H2AZ1, H2AC21, ESR1, PIK3R1, EP300, SRC, H2AJ, ATM
